corticotropin receptor activity
Gallus gallus, Gene Ontology annotations

Combining with corticotropin to initiate a change in cell activity.

Identifier: GO:0004978
Synonyms: ACTH receptor activity; adrenocorticotropic hormone receptor activity; adrenocorticotropin receptor activity
Parent terms: is a melanocortin receptor activity; is a neuropeptide receptor activity
Aspect: molecular function
Evidence codes: IEA electronic annotation

Genes annotated directly: enables, IEA (5):
MC2R MC3R MC1R MC4R MC5R
